Organism: Homo sapiens
Source: Harmonizome dataset DISEASES Text-mining Gene-Disease Association Evidence Scores 2025
Set type: disease
Association: gene-disease associations from automated text-mining of biomedical literature
Measurement: association by text-mining

Genes (278):
ATP1A3, ATP1A2, CACNA1A, PLAT, SCN1A, PRRT2, CRP, SLC1A3, F2, LIPN, ALB, F3, SERPINC1, IL6, SLC2A1, ACE, BDNF, DNAH8, INS, PNKD, TBC1D24, TNF, SCN2A, IL1B, CKM,
CKB, CKMT2, CKMT1B, TAC1, MOG, CACNB4, COL4A1, GFAP, KCNA1, GPT, ADCY5, CD4, RHOBTB2, ATP1A4, MBP, FASTKD2, ACE2, PCSK5, TUBB4A, RBFOX3, PLG, KCNQ2, MTHFR, IFNG, NOTCH3,
ENO2, STXBP1, SCN8A, REN, NGF, ATP12A, SLC1A2, ATP4A, IL10, ABCB10, SGCE, MRS2, VWF, TIAM2, THAP1, LGI1, CD8A, POMC, GNAL, S100B, CARD16, PNMA2, ANO3, PF4, APOH,
IDH1, TOR1A, IL1A, ADAMTS13, CIZ1, CNTNAP2, PCDH19, GNAO1, ATP1A1, PANX1, CASP3, POLG, CPZ, TAF1, TANGO2, SLC1A1, SP9, CLDN5, PXDNL, CDKL5, SLC4A4, PXDN, CD68, EPO, GPT2,
CD34, AP4S1, BCL2, RNF213, AKT1, MGMT, GABRG2, KCNK18, ENTPD2, IGF1, ACTB, APOE, FXYD1, KCNA2, AIF1, NPPB, RAD51, MPO, KCNT1, SLC1A6, FGF14, GAPDH, EDN1, SLC16A2, AP4B1,
GABRA1, PIK3C2A, KCNJ9, MMP9, LRP5, MTOR, GCH1, CXCL8, PIK3CA, OLIG2, IL2, PRTN3, AP4E1, BAX, THBD, NES, RANBP2, COL4A2, GRIN2A, NF1, PTH, SLC1A7, SYP, NKRF, SP6,
IL4, PIK3CD, ATP1B1, EGFR, PIK3CB, PIK3CG, APP, KCNA3, CD99L2, PCDH10, TGFB1, CD99, TLR4, PDHA1, AP4M1, TSPAN16, MYH14, IL17A, CCL2, MB, GABRB3, KNG1, TRIM8, AGT, LRRC30,
GABRB2, VCAM1, ICAM1, GDNF, PRKRA, CSF3, SNCA, SCN4A, NTF3, VPS16, SLC12A5, FGF2, OCLN, TP53, UBR4, AVP, CD19, CXCL10, NFKB1, PDHX, PTPRC, JUN, KCNMA1, FHL2, F8,
IFNB1, TPO, F7, ATP1B2, GRIN2B, MAP2, PF4V1, SCN1B, NOS3, F9, MAPT, GAD1, PTGS2, TTC19, CALCR, NALCN, TNNI3, SNAP25, CREB1, NOTCH2NLC, GAD2, SLC12A2, GLRA1, MME, DNTT,
CACNA1B, RPUSD3, ROBO3, GRIA1, UNC13D, ADA, FXYD6-FXYD2, GRIA3, SCN9A, LTA4H, DARS2, PECAM1, FOS, SLC6A3, FOXG1, SERPINE1, GAP43, MRPS34, HP, POLR3H, GCG, DEPDC5, TJP1, KANK1, DOCK8,
TH, HMOX1, ATRX, CEACAM5, MRPL44, SPG7, HIF1A, NKX2-1, NGRN, KCNJ10, MAOB, ACAA1, DPP6, PRF1, OXT, NCAM1, PDE10A, CPT2, RPUSD4, FASTK, CLCN2, IKBKG, SSNA1, SPAST, SPR,
DST, SYT1, STAT3

Set: Hemiplegia
